Organism: Caenorhabditis elegans
Source: Gene Ontology annotations
Aspect: molecular function
Evidence codes: IEA electronic annotation

Genes annotated directly: enables, IEA (9):
- spl-3 (sphinganine-1-phosphate aldolase)
- hacl-1
- bas-1 (Aromatic-L-amino-acid decarboxylase)
- hdl-2 (Histidine Decarboxyase Like)
- spl-1
- hdl-1 (putative aromatic-L-amino-acid decarboxylase)
- tdc-1 (Tyrosine decarboxylase)
- spl-2 (sphinganine-1-phosphate aldolase)
- basl-1 (Aromatic-L-amino-acid decarboxylase)

Further genes annotated to more specific terms (26):
- acsd-1 (2-amino-3-carboxymuconate-6-semialdehyde decarboxylase)
- aldo-1 (Fructose-bisphosphate aldolase 1)
- aldo-2 (Fructose-bisphosphate aldolase 2)
- C01G10.7
- C32E8.9 (Ethylmalonyl-CoA decarboxylase)
- coq-4 (Ubiquinone biosynthesis protein coq-4, mitochondrial)
- F09E5.3 (Putative deoxyribose-phosphate aldolase)
- F31D4.2 (Sugar phosphate phosphatase)
- F49H6.5 (GTP 3',8-cyclase)
- icl-1 (Malate synthase)
- mlcd-1 (Malonyl-CoA decarboxylase, mitochondrial)
- moc-5 (GTP 3',8-cyclase)
- odc-1 (Ornithine decarboxylase)
- paic-1 (Phosphoribosylaminoimidazole-succinocarboxamide synthase)
- pck-1 (Phosphoenolpyruvate carboxykinase)
- pck-2 (Phosphoenolpyruvate carboxykinase)
- pck-3 (phosphoenolpyruvate carboxykinase (GTP))
- ppcd-1 (Flavoprotein domain-containing protein)
- psd-1 (Phosphatidylserine decarboxylase beta chain)
- R102.4
- R12E2.11 (Orotate phosphoribosyltransferase)
- smd-1 (S-adenosylmethionine decarboxylase beta chain)
- sqv-1 (UDP-glucuronate decarboxylase)
- umps-1 (Orotidine 5'-phosphate decarboxylase)
- Y48B6A.13 (Diphosphomevalonate decarboxylase)
- Y71G12B.10

GO term: carbon-carbon lyase activity
Catalysis of the cleavage of C-C bonds by other means than by hydrolysis or oxidation, or conversely adding a group to a double bond.
Identifier: GO:0016830
Parent terms: is a lyase activity
Child terms with annotated genes: carboxy-lyase activity (21); aldehyde-lyase activity (9); oxo-acid-lyase activity (3); GTP 3',8'-cyclase activity (2)
